# positive regulation of brown fat cell differentiation

Organism: Homo sapiens
Source: Harmonizome dataset GO Biological Process Annotations
Set type: biological process
Association: gene-biological process associations from curated gene annotations
Measurement: association by literature curation

Any process that increases the rate, frequency, or extent of brown fat cell differentiation. Brown fat cell differentiation is the process in which a relatively unspecialized cell acquires specialized features of a brown adipocyte, an animal connective tissue cell involved in adaptive thermogenesis. Brown adipocytes contain multiple small droplets of triglycerides and a high number of mitochondria. (Gene Ontology, GO_0090336)

Genes (5):
- FNDC5 (fibronectin type III domain containing 5)
- METRNL (meteorin like, glial cell differentiation regulator)
- INS (insulin)
- PTGS2 (prostaglandin-endoperoxide synthase 2)
- MAPK14 (mitogen-activated protein kinase 14)

Link: http://amigo.geneontology.org/amigo/term/GO:0090336
